regulation of gene expression
Arabidopsis thaliana, Gene Ontology annotations

Any process that modulates the frequency, rate or extent of gene expression. Gene expression is the process in which a gene's coding sequence is converted into a mature gene product (protein or RNA).

Identifier: GO:0010468
Parent terms: is a regulation of macromolecule biosynthetic process
Regulates: regulates gene expression
Child terms with annotated genes: regulation of DNA-templated transcription (2456); post-transcriptional regulation of gene expression (210); positive regulation of gene expression (92); negative regulation of gene expression (411); regulation of heterochromatin formation (5); circadian regulation of gene expression (16); epigenetic regulation of gene expression (263); regulation of RNA splicing (57); regulation of post-transcriptional gene silencing (15); regulation of gene silencing by regulatory ncRNA (23); regulation of mRNA catabolic process (71); regulation of rRNA processing (3)
Aspect: biological process
Further genes annotated only to more specific terms: 2853
Evidence codes: IBA biological aspect of ancestor; IDA direct assay; IEA electronic annotation; IEP expression pattern; IGI genetic interaction; IMP mutant phenotype; IPI physical interaction; ISS sequence or structural similarity

Genes annotated directly (68):
- MYB72 (myb domain protein 72): involved in, IMP PMID:24278034; IMP PMID:25138267; IEA
- NTT (C2H2-type zinc finger family protein): acts upstream of or within, IMP PMID:27625656 | involved in, IEA; IBA
- WRKY55 (WRKY DNA-binding protein 55): acts upstream of or within, IMP PMID:32680933
- AT4G31880 (transcriptional regulator): involved in, IGI with DML1 PMID:36223079
- AT1G69170 (Squamosa promoter-binding protein-like (SBP domain) transcription factor family protein): acts upstream of or within, IMP PMID:23516366
- MYB96 (myb domain protein 96): acts upstream of or within, IMP PMID:19625633
- HSL2 (HAESA-like 2): acts upstream of or within, IGI with HAE PMID:23479623
- CRY1 (cryptochrome 1): acts upstream of or within, IMP PMID:32554507
- APO1 (APO RNA-binding protein (DUF794)): acts upstream of or within, IMP PMID:21421812
- FBH2 (basic helix-loop-helix (bHLH) DNA-binding superfamily protein): acts upstream of or within, IMP PMID:22334645
- NAC6 (NAC domain containing protein 6): acts upstream of or within, IMP PMID:20113437
- MYB101 (myb domain protein 101): involved in, IMP PMID:23791732
- HAE (Leucine-rich receptor-like protein kinase family protein): acts upstream of or within, IMP PMID:23479623
- RFC3: acts upstream of or within, IMP PMID:29367414
- TOC1 (CCT motif -containing response regulator protein): acts upstream of or within, IMP PMID:23638299
- AtS40-3 (AtS40-3): acts upstream of or within, IEP PMID:20238146 | involved in, IMP PMID:20238146
- CGA1 (cytokinin-responsive gata factor 1): acts upstream of or within, IDA PMID:22102866
- JMJD5 (2-oxoglutarate (2OG) and Fe(II)-dependent oxygenase superfamily protein): involved in, IMP PMID:30774641
- MYB97 (myb domain protein 97): involved in, IMP PMID:23791732
- GNC (GATA type zinc finger transcription factor family protein): acts upstream of or within, IDA PMID:22102866
- AT1G04970 (lipid-binding serum glycoprotein family protein): acts upstream of or within, IMP PMID:27273538
- CHC1 (SWIB/MDM2 domain superfamily protein): acts upstream of or within, IDA PMID:26106148
- LIF2 (RNA-binding (RRM/RBD/RNP motifs) family protein): involved in, IMP PMID:21304947
- MYB120 (myb domain protein 120): involved in, IMP PMID:23791732
- AT3G24120 (Homeodomain-like superfamily protein): involved in, IMP PMID:36706691
- AT3G20270 (lipid-binding serum glycoprotein family protein): acts upstream of or within, IMP PMID:27273538
- HTA9 (histone H2A protein 9): acts upstream of or within, IGI with HTA8, HTA11 PMID:23071449
- HTA8 (histone H2A 8): acts upstream of or within, IGI with HTA9, HTA11 PMID:23071449
- AN3 (SSXT family protein): acts upstream of or within, IPI with PLT2 PMID:29352064; IPI with SMB PMID:29352064; IPI with WOX5 PMID:29352064; IPI with PLT1 PMID:29352064; 1 more
- G2484-1 (G2484-1 protein): involved in, IDA PMID:37676567
- TPST (tyrosylprotein sulfotransferase): acts upstream of or within, IMP PMID:21045165
- RFI2 (RING/U-box superfamily protein): involved in, IMP PMID:16384903
- IBM1 (Transcription factor jumonji (jmjC) domain-containing protein): acts upstream of or within, IMP PMID:22772985
- UNE16 (Homeodomain-like superfamily protein): involved in, IMP PMID:36706691
- CCA1 (circadian clock associated 1): acts upstream of or within, IMP PMID:23638299 | involved in, IEA
- MOM (ATP-dependent helicase family protein): involved in, IMP PMID:17082818
- CRB (chloroplast RNA binding protein): involved in, IMP PMID:25161659
- AT3G11100 (sequence-specific DNA binding transcription factor): acts upstream of or within, IMP PMID:26571494 | involved in, IMP PMID:26571494
- SHB1 (EXS (ERD1/XPR1/SYG1) family protein): acts upstream of or within, IMP PMID:19141706; IMP PMID:23505389
- MYB5 (myb domain protein 5): acts upstream of or within, IEP PMID:19136646
- HTA11 (histone H2A 11): acts upstream of or within, IGI with HTA9, HTA8 PMID:23071449
- FBH4 (basic helix-loop-helix (bHLH) DNA-binding superfamily protein): acts upstream of or within, IMP PMID:22334645 | involved in, IMP PMID:33963081
- AT5G05550 (sequence-specific DNA binding transcription factor): involved in, ISS
- AT1G63100 (GRAS family transcription factor): involved in, IMP PMID:36451535
- NF-YC4 (nuclear factor Y, subunit C4): acts upstream of or within, IMP PMID:20487380
- WRKY10 (WRKY DNA-binding protein 10): involved in, IDA PMID:39202400
- OBE2 (potyvirus VPg interacting protein (DUF1423)): acts upstream of or within, IGI with OBE1 PMID:19392692 | involved in, IBA
- PRIN2 (Serine/Threonine-kinase): acts upstream of or within, IMP PMID:22211401 | involved in, IMP PMID:25161659; IEA; IBA
- PCL1 (Homeodomain-like superfamily protein): acts upstream of or within, IMP PMID:23638299
- AT4G32700 (MUS308 and mammalian DNA polymerase-like protein): involved in, IGI with RAD51 PMID:16517762; IGI with BRCA1 PMID:16517762; IGI with SCR PMID:16517762; IGI with GR1 PMID:16517762
- CLPR4 (CLP protease R subunit 4): acts upstream of or within, IMP PMID:21208309
- RCF3 (RNA-binding KH domain-containing protein): acts upstream of or within, IMP PMID:23087326
- RAP2.2 (uncharacterized protein): acts upstream of or within, IEP PMID:20357136
- FBH3 (basic helix-loop-helix (bHLH) DNA-binding superfamily protein): acts upstream of or within, IMP PMID:22334645 | involved in, IMP PMID:24261563
- PHR1: involved in, IMP PMID:36706691
- AGL13 (AGAMOUS-like 13): acts upstream of or within, IMP PMID:24164574
- CPL2 (carboxyl-terminal domain (ctd) phosphatase-like 2): involved in, IMP PMID:18506580
- MYB10 (myb domain protein 10): involved in, IMP PMID:24278034; IEA
- FBH1 (basic helix-loop-helix (bHLH) DNA-binding superfamily protein): acts upstream of or within, IMP PMID:22334645
- PME3 (pectin methylesterase 3): acts upstream of or within, IMP PMID:28375469
- PHS1: acts upstream of or within, IMP PMID:16889651
- IDA (Putative membrane lipoprotein): acts upstream of or within, IGI with HSL2 PMID:23479623
- FKF1 (flavin-binding, kelch repeat, f box 1): acts upstream of or within, IMP PMID:22628657
- SVR3 (elongation factor family protein): acts upstream of or within, IMP PMID:21208309
- AT1G63490 (transcription factor jumonji (jmjC) domain-containing protein): involved in, IBA; IEA
- OBE1 (potyvirus VPg interacting protein (DUF1423)): acts upstream of or within, IGI with OBE2 PMID:19392692 | involved in, IBA
- HEC1 (basic helix-loop-helix (bHLH) DNA-binding superfamily protein): acts upstream of or within, IMP PMID:27625656
- CSK (chloroplast sensor kinase): acts upstream of or within, IMP PMID:18632566

Genes annotated directly: involved in, IEA (77):
- AT4G00270 (DNA-binding storekeeper protein-related transcriptional regulator)
- AT2G19890 (uncharacterized protein)
- AT5G61180 (Putative endonuclease or glycosyl hydrolase)
- AT4G01280 (Homeodomain-like superfamily protein)
- AT5G51130 (S-adenosyl-L-methionine-dependent methyltransferases superfamily protein)
- AT5G09840 (Putative endonuclease or glycosyl hydrolase)
- RVE2 (Homeodomain-like superfamily protein)
- AT3G62050 (Putative endonuclease or glycosyl hydrolase)
- AT5G64710 (Putative endonuclease or glycosyl hydrolase)
- AT5G64590 (NYN domain protein)
- AT3G10113 (Homeodomain-like superfamily protein)
- AT1G66420 (DNA-binding storekeeper protein-related transcriptional regulator)
- AT4G09450 (Duplicated homeodomain-like superfamily protein)
- AT1G49010 (Duplicated homeodomain-like superfamily protein)
- AT1G11510 (DNA-binding storekeeper protein-related transcriptional regulator)
- EPR1
- AT1G55950 (DNA-binding storekeeper protein-related transcriptional regulator)
- AT4G01260 (DNA-binding storekeeper protein-related transcriptional regulator)
- AT5G23650 (Homeodomain-like transcriptional regulator)
- AT5G58900 (Homeodomain-like transcriptional regulator)
- AT1G01355 (Putative endonuclease or glycosyl hydrolase)
- AT3G62200 (Putative endonuclease or glycosyl hydrolase)
- AT4G00238 (DNA-binding storekeeper protein-related transcriptional regulator)
- EMB2773 (PHD finger family protein)
- AT5G61190 (putative endonuclease or glycosyl hydrolase with C2H2-type zinc finger domain-containing protein)
- AT3G61100 (Putative endonuclease or glycosyl hydrolase)
- ASG4 (Homeodomain-like superfamily protein)
- AT4G00390 (DNA-binding storekeeper protein-related transcriptional regulator)
- AT2G15560 (Putative endonuclease or glycosyl hydrolase)
- LCL1 (LHY/CCA1-like 1)
- SVR7 (pentatricopeptide (PPR) repeat-containing protein)
- AT3G61090 (Putative endonuclease or glycosyl hydrolase)
- AT4G00232 (DNA-binding storekeeper protein-related transcriptional regulator)
- AT4G25210 (DNA-binding storekeeper protein-related transcriptional regulator)
- AT2G25650 (DNA-binding storekeeper protein-related transcriptional regulator)
- AT3G11280 (Duplicated homeodomain-like superfamily protein)
- AT5G08520 (Duplicated homeodomain-like superfamily protein)
- AT3G04930 (DNA-binding storekeeper protein-related transcriptional regulator)
- AT5G05790 (Duplicated homeodomain-like superfamily protein)
- RVE8 (Homeodomain-like superfamily protein)
- AT5G39640 (Putative endonuclease or glycosyl hydrolase)
- AT3G62850 (zinc finger protein-like protein)
- EDA32 (Putative endonuclease or glycosyl hydrolase)
- AT3G08740 (elongation factor P (EF-P) family protein)
- AT3G23020 (Tetratricopeptide repeat (TPR)-like superfamily protein)
- AT5G35640 (Putative endonuclease or glycosyl hydrolase)
- RVE1 (Homeodomain-like superfamily protein)
- AT1G44810 (DNA-binding storekeeper protein-related transcriptional regulator)
- TFL2 (uncharacterized protein)
- AT1G61730 (DNA-binding storekeeper protein-related transcriptional regulator)
- AT2G36340 (DNA-binding storekeeper protein-related transcriptional regulator)
- AT5G63080 (2-oxoglutarate (2OG) and Fe(II)-dependent oxygenase superfamily protein)
- AT2G01370 (DNA-binding storekeeper protein-related transcriptional regulator)
- AT5G04760 (Duplicated homeodomain-like superfamily protein)
- AT5G14280 (DNA-binding storekeeper-like protein)
- HAG1 (histone acetyltransferase of the GNAT family 1)
- AT4G30760 (Putative endonuclease or glycosyl hydrolase)
- AT4G00610 (DNA-binding storekeeper protein-related transcriptional regulator)
- AT1G06925 (endonuclease/glycosyl hydrolase)
- AT3G60940 (Putative endonuclease or glycosyl hydrolase)
- AT4G00130 (DNA-binding storekeeper protein-related transcriptional regulator)
- AT3G61028 (Putative endonuclease or glycosyl hydrolase)
- AT3G13280 (Putative endonuclease or glycosyl hydrolase)
- AT4G20480 (Putative endonuclease or glycosyl hydrolase)
- AT5G64450 (NYN domain protein)
- AT3G56730 (Putative endonuclease or glycosyl hydrolase)
- AT4G00250 (DNA-binding storekeeper protein-related transcriptional regulator)
- AT3G62460 (Putative endonuclease or glycosyl hydrolase)
- AT5G28040 (DNA-binding storekeeper protein-related transcriptional regulator)
- AT5G52660 (Homeodomain-like superfamily protein)
- AT5G01200 (Duplicated homeodomain-like superfamily protein)
- AT3G10580 (Homeodomain-like superfamily protein)
- HDA15 (histone deacetylase 15)
- AT2G38090 (Duplicated homeodomain-like superfamily protein)
- LHY (Homeodomain-like superfamily protein)
- AT1G24256 (uncharacterized protein)
- LBA1 (RNA helicase)

Genes annotated directly: involved in, IEA; IBA (5):
- WIP4 (WIP domain protein 4)
- TT1 (C2H2 and C2HC zinc fingers superfamily protein)
- DOT5 (C2H2-like zinc finger protein)
- WIP5 (WIP domain protein 5)
- WIP3

Genes annotated directly: involved in, IBA (22):
TTA1 LBD40 AT2G38950 LBD42 LBD41 AT1G17640 LBD38 MEE27 JMJ18 HYL1 LBD39 NFD2 ELF6 AT5G46910 LBD37 TTA2 PKDM7D AT5G08695 JMJ14 AT3G13224 REF6 AT4G37510
